Organism: Homo sapiens
Source: GenCC gene-disease validity submissions

Genes (1):
- NLGN4X (neuroligin 4 X-linked): strong (x-linked, Ambry Genetics); strong (x-linked, Labcorp Genetics (formerly Invitae)) PMID:12669065 PMID:14963808; strong (x-linked, G2P) PMID:12669065 PMID:14963808; strong (x-linked, PanelApp Australia) PMID:10071191 PMID:12669065

Disease: autism, susceptibility to, X-linked 2
Identifier: MONDO:0010341
